congenital nervous system abnormality
Homo sapiens, Harmonizome dataset DISEASES Text-mining Gene-Disease Association Evidence Scores

Set type: disease
Association: gene-disease associations from automated text-mining of biomedical literature
Measurement: association by text-mining

Genes (922):
PAFAH1B1, ASPM, MCPH1, ZIC2, DCX, SHH, SIX3, CDK5RAP2, CPAP, WDR62, RELN, ARX, FLNA, STIL, PTER, NDEL1, ARFGEF2, TUBB2B, TUBA1A, NBN, FKTN, FOXG1, NDE1, YWHAE, CEP152,
PQBP1, POMGNT1, POMT1, TSEN54, NUDC, PCNT, MECP2, ZBTB18, CNTLN, GLI2, TGIF2, PHGDH, CDON, PLA2G7, DAG1, UBE3A, POMT2, CKAP2, SLC2A1, RARS2, VRK1, DCLK1, CDKL5, DISP1, TBR1,
TGIF1, CEP135, TSEN34, FKRP, LIG4, ADGRG1, COX20, DHCR7, DCTN1, TWSG1, RAB3GAP1, GAS1, TRPV6, ZEB2, EFTUD2, CHRD, CRIPTO, VLDLR, CASK, VPS13B, MRE11, TSEN2, SLC9A6, ALG3, IER3IP1,
PNKP, RMND5A, NODAL, HESX1, LHX3, DYM, LHX4, SOX3, HNRNPU, DPM3, EMX2, ATR, ZIC5, APPL1, CDK5, NELFA, TUBA8, MNX1, SLC9A7, OTX2, AP4E1, SNX3, SLC25A19, DISC1, MKLN1,
ARMC8, PPP1R9B, PTCH1, STAMBP, NSD2, RAD50, TRAPPC9, MZT2B, MAPKBP1, CEP170, MZT2A, FIBIN, ZIC1, MCM8, FGF8, XRCC4, GLI3, KIF26B, CRK, POU1F1, KIF5C, BMP4, TBX19, MSX2, TBX4,
TRARG1, SNRPN, MAGOH, AKT3, NHEJ1, MAP4, ERCC8, ATM, RAB3GAP2, BUB1B, NIPBL, MAGOHB, TAF2, MIS12, AP4S1, TRAPPC10, ERCC6, SNX6, PAX6, NUDT9, FLVCR2, RXYLT1, DRC8, ZNF672, SPMIP3,
EXOC8, PROP1, NES, FOXL2, DCLK2, EAPP, PAFAH1B3, EXOSC3, HMOX2, DPM1, DYNC1H1, HTR5A, CFAP47, AP4B1, ALG9, VPS53, TUBG1, MAP2, DLG3, TBC1D32, GTF3C3, LAMA2, DPAGT1, DYRK1A, ZNF30,
NUDCD2, ZNF302, ZNF181, ZNF599, TRAPPC8, BLOC1S2, DLX5, EPC2, PVALB, PAFAH1B2, TBCB, NCAPG2, DDX11L8, DDX11, ZNF519, RALGAPA1, IGFALS, HSPB9, ATRX, DPM2, VSTM2B, LINC01551, BICD2, PWP2, RPL10,
LETM1, ERMARD, ZNF536, GOLGA6L2, NUFIP1, NCOA2, ZIC3, AP4M1, SEH1L, ESYT2, MYCN, QARS, PARP11, LRP8, ZWILCH, ZNF335, UBTD2, KCTD13, GDF1, KAT2A, TRMT10A, HEPACAM2, FOXH1, STXBP1, SEMA4G,
PHF6, SERAC1, IGSF1, CHEK1, UBE2QL1, HHIP, NR2E1, BRWD1, NOG, QDPR, EN2, TCOF1, C2CD3, SUOX, CNTN4, ZRANB3, DCLRE1C, MOCS1, NRBP2, CALB2, NFASC, SDR16C5, TBC1D20, RNMT, IGF1R,
AFP, SRD5A3, PAH, ZNF124, NSUN2, CEP76, TTI1, IKBKG, COG6, USP34, FGF19, IGF1, RAB9B, HRAS, EOMES, CEP63, KATNAL1, CENPL, THYN1, MSMO1, PDHA1, ZFPM2, KCNJ6, CNTROB, KIF11,
DOC2A, DCDC1, MGAT4C, RAB33B, CRACR2A, EIF2S3, EMX1, CFC1, NPAS3, HYDIN, MTFMT, DIPK2A, WNT8B, MC1R, COL26A1, KIFBP, FOXA2, CDT1, MAPT, B3GLCT, LRP2, SMC1A, PRKDC, GLI1, LRATD1,
SDK2, SOX2, SMO, GABRB3, SRPX2, RBBP8, SMG6, CHD3, EP300, ZCCHC14, GHRHR, TBX2, ZNF423, UBE2S, MFSD2A, TREX1, SULT2B1, SLC25A43, KIF5A, SNTG2, DNAH14, DNAH12, HMGN3, HOXA2, RIMS3,
GFM2, ITSN1, CIBAR1, TSPAN9, ZW10, OR13H1, TSC2, MAPRE3, TF, FBXW11, PAPOLG, PRCP, CLIP1, L1CAM, NKX2-6, TUBB6, CCP110, ADSL, H2AX, RASGEF1B, MDC1, DYNC2I1, KREMEN2, CCDC50, UBE2K,
TTC28, PLPP1, KAZALD1, SAMHD1, PLK4, CREBBP, AUTS2, COG7, TCF4, SCLT1, CHD7, VIPR2, SLC25A40, NGLY1, IFT172, LRRTM2, TRNAU1AP, PCDH18, CYB5A, RPL9, EYA4, PHF10, NRXN1, SGCE, GHDC,
BAGE3, ASXL3, IQSEC2, TAP1, DOCK6, MAPK1, NKX2-2, PGAP2, AGO2, DSCAM, ERCC5, KIF2A, RBM8A, RAB5C, GPC5, ETV2, SLC25A22, DHX58, EFHC2, BOC, RAB23, CRPPA, HSBP1, SPATA13, LMNB2,
CAMK2B, CDK1, SLC16A2, PRKD1, HCCS, TH, SKIC3, DKC1, ZNF24, USP39, ALG8, EVX2, POP4, SAP18, CDC27, SLC12A5, XRCC6, CDC6, CEP164, CDK16, PDLIM1, ASAP2, COG5, LSS, KLF10,
ZDHHC14, SSR4, TGFB1, ALG12, COX7B, CDK19, RANBP9, VIP, KLHL2, SMYD3, NKX2-5, TULP3, PITPNB, UBD, FOXK2, WNT1, CENPE, CNN2, EXOC7, LAX1, PCLAF, DNAH9, TESC, COL4A1, PMM2,
HIC1, F10, RAB33A, PCYT1B, BICD1, FH, CDKN2A, MECOM, WIPF1, CDC25B, TBX1, GMPPB, UPB1, RANBP17, LINS1, POMC, TRAPPC2, ARPC3, SHROOM3, PHC1, MED10, SKP1, LMO1, POLA1, OFD1,
ZBTB14, CAPN7, PCDH8, CRBN, CPT1C, ZWINT, BARX1, OPHN1, TP53, NME7, EDAR, SIM2, PTF1A, UBE3B, CHAD, MEF2C, TBCD, SLC25A5, CBLN1, UPF3B, CHD6, BCCIP, SKIC2, SMC3, SLBP,
DNAJC19, MED13L, BRCA1, SATB2, SEZ6L2, DNAH5, ARID1B, PUF60, D2HGDH, NBAS, ADARB1, GAD1, IPO13, AKT1, GPHN, DLG1, HFM1, KREMEN1, SIX6, SNX19, CALB1, CTC1, GSK3B, FBXW8, AIMP1,
FBP1, COX15, NCAPD3, ZNF81, MRTFB, PARP9, DHH, MTR, OTP, PSAT1, MED4, BCKDK, DLD, NIPA2, SMARCC2, RNF168, DGCR6, GATA4, CROT, VAX1, ALG1, ASCL1, PLEKHF1, MAST4, TBCE,
ATP5F1E, ALX1, ESCO1, DGUOK, IPO8, SIX4, SEMA3A, SPOCK1, H2AC14, H2AC7, MYT1L, EIF2AK3, H2AZ2, H2AB2, TPH1, OR5K2, ATRIP, MACROH2A2, H2AB1, WDR13, H2AJ, H2AC12, GLMN, PCDH17, PITX2,
DCTN2, H2AC17, KIF4A, MSX1, KCNH4, QPRT, RAB10, ARNT2, ADA2, H2AC8, H2AC4, PDHB, NOP2, NUMA1, STAM, JPT2, FKBP8, EFNA4, SIX2, CNP, TBL1XR1, SLC2A3, CAMK2G, PGAP3, H2AC11,
CYTH1, RGS7, APLP1, RICTOR, KIF27, DUSP22, KCTD11, TNKS, FOXP2, ICAM5, PAX2, MAP3K14, LAMB2, CLPS, MAPRE1, DYNC2H1, DEAF1, HSPA14, LMO3, PAK3, NEK1, CYP26A1, KDELR1, VRK2, SOX11,
INHBB, DNM3, MACROH2A1, PAX9, CHD8, ESCO2, KIF7, DGCR2, PYCR1, GRIN2B, ALDH18A1, RAB18, DHCR24, COL6A2, INCENP, CALM3, MAPK8IP1, CALM2, UQCRFS1, KMT2B, ITGA3, FTSJ1, SUN1, PASK, GRB2,
MTX3, CALM1, HOXD4, TBP, GLRA2, MLST8, SCRIB, ATP10A, HOXD13, RBFOX3, EIF3H, SCAP, YARS1, MPP3, CACNA1C, SRY, GTF2IRD1, SDCCAG8, OPLAH, DPH1, ARHGEF9, WTIP, GRIN2A, LIAS, FGFR3,
PAPSS2, KCNV2, APLP2, CRKL, STX6, OR3A1, DLX6, FGFR1, NGF, GPS2, RGPD3, SMAD2, TMEM70, FGF14, AVPR1A, ACVR1C, NNT, CDC42, SLC7A4, EML1, CDC45, HMGB3, SCN8A, CAPRIN2, SUCLG2,
TTBK2, MOCS2, TARS2, REEP1, MRO, KNL1, MARK1, AKR1D1, MAP1B, HCFC1, CBL, NEXN, LHX2, GHRH, SHOX2, ARHGEF6, SLC2A4, FOXL1, BDNF, OTX1, FEZF2, DLX1, HOXB5, OCRL, CTCF,
MTOR, LRP6, OCA2, FZD10, GOLPH3, SIX1, SIM1, SLURP1, ZMYND10, MDM4, CDK11A, SPSB1, POU3F2, CHD1, HDLBP, RAI1, STK39, KIF1A, SHOC2, KDM5C, ZFX, NDUFS4, CSH1, PDIA3, CSH2,
F5, FLNB, TRPC7, CDK5R1, NKX2-1, BMPR1A, TP73, ETV3, PRMT2, DKK1, CFAP410, PITX1, CTBP2, TUBB2A, VANGL2, PFKL, BMPR1B, KDM6B, PFN4, CAST, LAMC1, SKI, TBCA, LMNB1, TAB1,
FGF1, IHH, SYVN1, BMP5, EFNB3, GP6, PCDH11Y, KIF3A, STS, PHLDA1, AVP, PARD6A, ACVR1B, PFN1, MYH2, PFN2, CUBN, F13B, SPRY2, AMER1, WNT3A, PTCH2, SOS1, MT-ATP8, RANBP2,
PIGN, FNDC3A, HIP1, PCDH11X, CTBP1, AHSG, SLC6A8, TLX3, NR4A3, MDM2, USP9X, BMP1, SLC19A1, ATOH1, BCL11B, SCN1A, ACVR2A, EN1, SUFU, CYS1, EFNA3, MCM4, ETS1, ACSL4, RCC1,
CNTN2, SMARCE1, NEUROG1, RPS6KA3, CHRM3, HERC2, PSPH, HADH, PRAC1, MBD5, NLGN1, LIM2, LAMA5, ERCC2, USB1, TLE1, CENPF, FOXD3, KIF14, FMN2, PCBD1, TRRAP, RARS1, GABRA5, NEUROD1,
SEM1, SEMA5A, TBX22, ATP2B2, BANF1, CSNK2A1, HES1, NCOR2, PTAFR, CAMK2A, MALL, HHAT, LRRC38, GRM8, SOX1, PFAS, RAC3, FKBP2, NDP, DLL1, SIN3A, RFC2, RAC1, CNTN6, IL1RAPL1,
ARHGEF7, IQGAP1, SLC25A3, SREBF2, ZNF569, ZNF629, ZNF501, ZNF763, RLBP1, STAT5B, SEPTIN9, LAMC3, EFEMP2, ENO2, NPPA, SPR, ZNF44, RHEB, P2RX2, IKBKB, CST7, MYO9B, CHRND, TPPP, WNT2,
COL5A2, MELTF, DSPP, NUMB, BCL6B, CDK8, DNAI1, ARSL, GAPDH, RIPK4, CD68, NRL, SCN3A, GALR1, USP18, OPCML, GNPTAB, F12, KRT81, MTHFR, ATP1A3, DDX1
